Organism: Gallus gallus
Source: Gene Ontology annotations
Aspect: biological process
Evidence codes: IEA electronic annotation

Genes annotated directly (1):
- LOC415414 (unc-13-like): involved in, IEA

GO term: negative regulation of synaptic plasticity
A process that decreases synaptic plasticity, the ability of synapses to change as circumstances require. They may alter function, such as increasing or decreasing their sensitivity, or they may increase or decrease in actual numbers.
Identifier: GO:0031914
Synonyms: down regulation of synaptic plasticity; down-regulation of synaptic plasticity; downregulation of synaptic plasticity
Parent terms: is a regulation of synaptic plasticity
